Set: Cargo trafficking to the periciliary membrane
Species: Homo sapiens
Database: Harmonizome dataset Reactome Pathways 2014
Link: http://www.reactome.org/PathwayBrowser/#/R-HSA-5620920
Set type: pathway

Genes (51):
- ARF4 (ARF GTPase 4)
- ARL13B (ARF like GTPase 13B)
- ARL3 (ARF like GTPase 3)
- ARL6 (ARF like GTPase 6)
- ASAP1 (ArfGAP with SH3 domain, ankyrin repeat and PH domain 1)
- BBIP1 (BBSome interacting protein 1)
- BBS1 (Bardet-Biedl syndrome 1)
- BBS10 (Bardet-Biedl syndrome 10)
- BBS12 (Bardet-Biedl syndrome 12)
- BBS2 (Bardet-Biedl syndrome 2)
- BBS4 (Bardet-Biedl syndrome 4)
- BBS5 (Bardet-Biedl syndrome 5)
- BBS7 (Bardet-Biedl syndrome 7)
- BBS9 (Bardet-Biedl syndrome 9)
- CCT2 (chaperonin containing TCP1 subunit 2)
- CCT3 (chaperonin containing TCP1 subunit 3)
- CCT4 (chaperonin containing TCP1 subunit 4)
- CCT5 (chaperonin containing TCP1 subunit 5)
- CCT8 (chaperonin containing TCP1 subunit 8)
- CNGA2 (cyclic nucleotide gated channel subunit alpha 2)
- CNGA4 (cyclic nucleotide gated channel subunit alpha 4)
- CNGB1 (cyclic nucleotide gated channel subunit beta 1)
- CYS1 (cystin 1)
- EXOC1 (exocyst complex component 1)
- EXOC2 (exocyst complex component 2)
- EXOC3 (exocyst complex component 3)
- EXOC4 (exocyst complex component 4)
- EXOC5 (exocyst complex component 5)
- EXOC6 (exocyst complex component 6)
- EXOC7 (exocyst complex component 7)
- EXOC8 (exocyst complex component 8)
- GBF1 (golgi brefeldin A resistant guanine nucleotide exchange factor 1)
- INPP5E (inositol polyphosphate-5-phosphatase E)
- LZTFL1 (leucine zipper transcription factor like 1)
- MCHR1 (melanin concentrating hormone receptor 1)
- MKKS (MKKS centrosomal shuttling protein)
- NPHP3 (nephrocystin 3)
- PDE6D (phosphodiesterase 6D)
- PKD1 (polycystin 1, transient receptor potential channel interacting)
- PKD2 (polycystin 2, transient receptor potential cation channel)
- RAB11A (RAB11A, member RAS oncogene family)
- RAB11FIP3 (RAB11 family interacting protein 3)
- RAB3IP (RAB3A interacting protein)
- RAB8A (RAB8A, member RAS oncogene family)
- RHO (rhodopsin)
- RP2 (RP2 activator of ARL3 GTPase)
- SMO (smoothened, frizzled class receptor)
- SSTR3 (somatostatin receptor 3)
- TCP1 (t-complex 1)
- TTC8 (tetratricopeptide repeat domain 8)
- UNC119B (unc-119 lipid binding chaperone B)
